Gene set: GTEx Heart 20-29 vs 60-69
Species: Homo sapiens
Database: Harmonizome dataset GTEx Tissue-Specific Aging Signatures
Description: aging signature described by "GTEx [Tissue] [Background Age] vs [Sample Age]" (Genotype Tissue Expression)
Set type: tissue sample
Association: gene-tissue sample associations by differential expression of gene across tissue samples
Measurement: gene expression by RNA-seq

Increased expression (250):
EDA2R, PTCHD4, SPATA18, MIR34AHG, PCDHB9, LIPH, AUTS2, GRAMD1C, CXCL14, GDF15, ADCY2, DDB2, DUXAP8, EPOR, BMP4, FMO3, WNT2B, ZMAT3, CPXM2, RNF135, TNFRSF10C, TBC1D2B, PHLDA3, CP, SPDYA,
ZNF678, ZNF621, PRELP, NXF3, TRIM22, POLR2F, LMO3, TMEM243, SPATA6L, SORBS3, ARRDC2, INPP5B, LTBP2, FAS, FCHSD1, TLDC2, SYCE2, CCL28, PLEKHH2, PODNL1, TTC7A, LINC00968, KLHL29, XPC, CA5B,
SNX33, PCNX2, TGFB1I1, BMP6, TCIRG1, ETV5, FLT3LG, ZNF558, FMNL1, RGL3, PRICKLE2, HSD17B14, ITGBL1, CST3, COMP, FRMD4B, NEK5, TMEM100, ZNF254, HBB, TLR9, XG, MHENCR, PLSCR4, DNASE1L3,
EVC2, LINC00294, NADSYN1, CEP164, C2, CKMT2-AS1, ARHGEF1, KAZN, MEI1, GHDC, IDUA, LYST, COL8A2, ACKR2, NOVA1, ANGPTL5, ARHGAP22, ZNF136, NPC1L1, MRNIP, MAST3, CEP126, NLRP1, CMTM3, LPCAT1,
TUG1, HAUS7, ANKRD13D, RPH3AL-AS1, ST6GALNAC6, CFAP91, LPAR2, DLEC1, MAX, C16orf89, ANKRD10, FAM81B, KEL, ZNF676, PDIA2, HOXB2, PRDM8, DVL2, HBA2, ZNF217, FBXO17, GMIP, RBM5, RGL4, UBQLNL,
CLEC2B, DHRS3, CDAN1, CREBZF, LPCAT2, USP35, SAP30-DT, CYP27A1, PKD2, ZNF34, SPATA6, KCTD13, LENG8, ACHE, CYRIA, PRDM6, TSHZ2, SETBP1, PIK3CD, AGPAT4, RRN3P2, CCDC88B, TBX19, FBXL2, LUC7L3,
IL17RE, KCNE3, SLC29A3, PRR5, PAXBP1, RBMS3, NPIPA1, ING5, BEGAIN, RAB32, SFI1, POLM, NBR2, ENG, RNF166, SCARB1, ZNF665, GUSB, DRAM1, CTC1, HPS4, AKNA, XNDC1N, SPTBN2, CLK1,
LRRC56, CSF1, PTGFR, LINC00926, KCNT2, CTSK, SLC25A37, DNAH1, CLSTN3, RERG, HBA1, TPBG, PTPN9, DSE, PHF8, CEROX1, PRSS53, SVEP1, RHBDD2, GRB10, DYNLT2, GBP2, CDA, ARHGDIG, SOCS2-AS1,
DPH7, IKBKB, AKT3, LINC00506, NPHP3, MYO1D, PGGHG, PFKL, SPIN4, SYDE1, CLEC4A, BORCS8-MEF2B, ANKRD49, ANKS3, PCDHB4, BOC, NSD3, TRAF5, PABPC1L, SAXO4, VWCE, HOXB-AS1, HTRA1, ENO2, LINC00304,
SRRM1, XRCC3, GNRH1, MEGF6, FRZB, DOCK11, SPRY4, IFITM10, KLRD1, CRACR2A, PIK3IP1, TRMT10B, RBM11, MNMIP1, ARGLU1, PDLIM2, SLC16A4, LOC339260, MID2, IL2RG, ATP10D, NECAP2, PIGG, LZTS2, GAREM2

Decreased expression (250):
TUSC3, CALM3, MRPL15, PPP2CA, ATP5PB, PDHA1, MRPS22, CSRP3, ADSL, UQCRFS1, MRPS28, DAP3, FH, HSPA9, ACTR10, SSBP1, ATP5F1B, IMMT, MRPS10, CFL2, KLHL41, PSMC2, MRPS18C, AIFM1, UQCRC2,
DLD, COPS7A, DDX1, EIF3L, PGM1, MMADHC, ATXN10, WDR77, HSPB8, CSNK2A1, PSMA2, UBE2A, CCT8, VCP, CS, TSLIG3A, PPIF, VDAC2, PHB1, PFN2, GYG1, ATP5F1C, GHITM, MTCH2, STRAP,
ATP5MC3, PDHB, AIMP2, MRFAP1, MDH1, MAP1LC3B, GOT1, NOA1, PRDX3, VDAC1, CYCS, MRPS35, VPS29, MRPL44, PCMT1, PSMB2, MRPS18B, UGP2, PREP, RBBP7, NDUFA6, TRAP1, PSMA5, TOMM70, CCT7,
COPS3, GOT2, GLRX3, PSMD1, PSMB5, PDHX, FKBP3, PLGRKT, MRPS16, ELOC, KIFBP, ACTN2, NAA20, PARP1, CXADR, DRC3, BZW2, VPS25, MAIP1, NDUFS2, TIMM17A, XRCC6, SDHD, MAD2L1BP, DLST,
NDUFA9, HADHB, TRMT10C, MRPL30, PDLIM5, HINT1, CAMK2D, MRPL39, ICA1, MICU2, SLC25A3, UQCRH, MRPL46, MRPS9, HBS1L, ATP6V1E1, DCTN2, YWHAE, REXO2, THSD4, SUCLA2, NDUFS1, FASTKD2, TYRP1, MRPL35,
PSMA3, ERAL1, NIBAN1, COPS5, RNF5, PSMF1, ETFA, TSFM, STOML2, UBE2G1, OLA1, SPRYD4, ETNPPL, ANXA7, EIF3M, LLPH, GRSF1, PKIA, HIF1AN, PIGS, ATPAF1, RTCA, MALSU1, MACROH2A2, VDAC3,
EMC4, MYPN, CCDC43, NOAZFP, CDC42, COX10, BOLA2, SLC4A1AP, CASQ2, LMOD3, USP10, CISD1, EMC3, ABCB7, NOP9, DYNC1I1, NARS1, PITHD1, CHCHD3, NDUFAF1, GSPT1, UCHL3, TECRL, LYPLA1, PLAA,
SAMM50, APEH, POPDC1, COX16, SRRD, PSMA1, PSMC6, COPS4, MAP3K20, ANK3, ALAS1, AP1S2, HSPA4, DRG1, FAM120A, GSK3B, FXR1, SLC25A23, AKAP6, SDHB, AURKA, EARS2, MFAP1, TSPYL1, PUDP,
MRPL45, TUFM, GTPBP8, GFM1, TIMM23, SMPX, TP53INP2, ANAPC13, RTRAF, WSB2, SLC16A1, PFKM, MCTS1, FARS2, FAF1, LDHB, KLHL34, CHCHD2, ATP5F1A, MRPL47, PSMD14, CAVIN4, SUCLG1, NCOA4, RTCB,
DDB1, XIRP2, MRPS30, PCYT1A, PAIP1, SSR3, MDH2, DIABLO, LRPPRC, SDHC, METAP1, C1QBP, COPZ1, DLAT, PPP2R5A, IDH3B, ACOT13, RAB5B, HCCS, TAX1BP1, NDUFB5, SEPHS2, ATP1B1, EIF3J, CCT3
